Organism: Candidozyma auris
Source: Gene Ontology annotations
Aspect: biological process
Evidence codes: IEA electronic annotation

Genes annotated directly (3):
- CJI97_002271: acts upstream of or within, IEA
- B9J08_003529: acts upstream of or within, IEA
- B9J08_002080: acts upstream of or within, IEA

Further genes annotated to more specific terms (1):
B9J08_002173

GO term: potassium ion transmembrane transport
A process in which a potassium ion is transported from one side of a membrane to the other.
Identifier: GO:0071805
Synonyms: potassium ion membrane transport
Parent terms: is a potassium ion transport; is a monoatomic cation transmembrane transport
Child terms with annotated genes: potassium ion export across plasma membrane (1); potassium ion import across plasma membrane (1)
